Organism: Drosophila melanogaster
Source: Alliance of Genome Resources disease annotations
Evidence codes: IEA electronic annotation

Associated genes (1):
- Syn (Synapsin): implicated via orthology, IEA based on SYN1 (Hsa)

Disease: X-linked epilepsy with variable learning disabilities and behavior disorders
An epilepsy characterized by epilepsy with variable learning disabilities and behavioral disorders in some patients that has material basis in heterozygous or hemizygous mutation in the SYN1 gene on chromosome Xp11.3-p11.2.
Identifier: DOID:0112122
Synonyms: EPILX; EPILX1; X-linked bathing epilepsy; X-linked epilepsy 1 with variable learning disabilities and behavior disorders; X-linked epilepsy-learning disabilities-behavior disorders syndrome; X-linked epilepsy with reflex bathing seizures
Parent terms: is a Epilepsy, X-linked, with or without impaired intellectual development and dysmorphic features
